Transcription factor: Zfp11 (zinc finger protein 11)
Species: Mus musculus
Database: DoRothEA, low-confidence levels D and E
Confidence scale: A (highest, curated) to E (lowest, predicted from motifs or co-expression)

Confidence E, positive mode of regulation (271):
Syt15, Ctps2, Mtbp, Ran, Rsrp1, Iqcn, Tdrd6, Zfp605, Egfl8, Nphp3, Ttc14, Mfsd8, Mms19, Fam76b, Unkl, Catspere1, Atg14, Usp49, 4933424G06Rik, Retreg3, Upf3a, Pan3, Fig4, Osgepl1, Cdan1,
Efhc1, Rnf32, Anapc4, Clec2d, Zfp655, Rpain, Coa5, Zmym3, Zfp108, Rbm33, Pcmtd2, L3mbtl1, Drc3, Zc3h6, Zfp738, Zfc3h1, Ttll3, Cops7b, Tctn2, Ints6l, Setdb2, Vdac1, Nsmce4a, Usp48, Ankar,
Angel2, Gatad1, Strap, Rdh5, Carf, Ppwd1, Mbtd1, Nipal2, Lrig2, Nicn1, Nek3, Slc35e3, Mta3, Trim66, Zfp14, Cntrl, Tasor, Zfp28, Glipr1l1, Pnn, Zfp78, Bbs2, Poli, Ccdc39, Zbtb26,
Rxrb, Crebzf, Ubap1l, Cdk13, Etaa1, Pcbd2, Wdr33, Pex1, Zfp235, Med23, Vamp1, Cyp2r1, Zdhhc6, Accs, Pigl, Trim52, Zfy2, Wdr11, Rwdd3, Ubn2, Spef2, Zfp595, Dmtf1l, Ankzf1, Papln,
Ago4, Rnpc3, Stpg3, Plekhh2, Zmat1, Zranb2, 0610030E20Rik, Slc25a14, Numa1, Pigg, Pde6c, Alox12, Trappc2, Fsip2, Cep126, Clec2g, Cyb5rl, Endov, Grpel1, Tia1, Wbp1, Ankra2, Zfp182, Armcx4, Pogz,
Zfp109, Zfp512, Fam111a, Anapc5, Clec2i, Ttc17, Hgsnat, Klc4, Tsc1, Crbn, Senp7, Agk, Rnf170, Letmd1, Rabl2, Mtrf1, Pnpla7, Mtmr3, Srsf11, Inca1, Zfp266, Ing4, Pnisr, Zfp169, Zfy1,
Srsf5, Fam229a, Dmap1, Klf8, Trpc1, Pgam1, Rbm5, Usp40, Slc25a27, Ing5, Dcaf8, Alkbh6, Fbxo3, Zfp251, Hps4, Clk4, Ldb1, Nhlrc2, Bclaf3, Klhdc1, Pjvk, Mre11a, Smarcc2, Unc5cl, Ift80,
Ppp1r3e, Mterf2, Wdr59, 2610028H24Rik, Clec2e, Gsap, Med28, S100pbp, Caps2, Glipr1l3, Zfp606, Arglu1, Ccdc14, Agbl3, Nktr, Nup43, Lmln, Gtf2ird2, Zcwpw1, N4bp2l2, Ezh1, Zfp93, Luc7l3, Dido1, Neil1,
Gnrh1, Rbm39, Kctd7, Rbm45, Zbtb37, Atp6ap1l, Nudt13, Zfp114, Srrm1, Nhlrc3, Mks1, Dmtf1, Prox2, LTO1, Ttc32, Mfn1, Arf1, Bag3, AW554918, Fbxl20, Tnrc6a, Scai, Ppox, Phf7, Nr2c2,
Rcor3, Trmt10b, Ccdc180, Spin4, Rfxap, Gpatch1, Cep43, Nemp1, Mettl25, Tmem80, Pfdn2, Rnf146, Mau2, Gars1, Etfbkmt, Nfatc2ip, Ddx17, Lrrc37a, Sfswap, Alg10, Atg101, Trp53inp1, Tmem67, Ccdc191, Haus3,
Atxn3, Cep44, Arhgef28, Rbm4b, Zfp953, Cbr4, Sec31b, Zfp457, Mss51, Tpcn1, Zfp61, BC035947, Nrbp2, Gigyf1, Dhx35, Ankrd44, Snx15, Clec2h, Setdb1, Pms1, Ift81
